Galloway-Mowat syndrome 2
Xenopus laevis, Alliance of Genome Resources disease annotations

A Galloway-Mowat syndrome that has material basis in hemizygous mutation in the LAGE3 gene on chromosome Xq28.

Identifier: DOID:0080244
Synonyms: Galloway-Mowat syndrome 2, X-linked; GAMOS2; LAGE3-RELATED CONDITION
Parent terms: is a X-linked recessive disease; is a Galloway-Mowat syndrome
Evidence codes: IEA electronic annotation

Associated genes (1):
- lage3.L (L antigen family member 3 L homeolog): implicated via orthology, IEA based on LAGE3 (Hsa)
